Organism: Rattus norvegicus
Source: Rat Genome Database, Mammalian Phenotype annotations

Genes whose perturbation gives this phenotype (1):
- Edaradd (EDAR associated via death domain): PMID:22013926

Phenotype: abnormal mammary gland alveolus morphology
any structural anomaly of the sac-like structure of the mammary gland that secretes milk after pregnancy
Identifier: MP:0009506
Synonyms: abnormal mammary gland alveolar morphology; abnormal mammary gland alveoli
Parent terms: is a abnormal mammary gland lobule morphology
